mitochondrial membrane
Candida tropicalis MYA-3404, Gene Ontology annotations

Either of the lipid bilayers that surround the mitochondrion and form the mitochondrial envelope.

Identifier: GO:0031966
Parent terms: is a organelle membrane; part of mitochondrial envelope
Child terms with annotated genes: mitochondrial outer membrane (10); mitochondrial inner membrane (13)
Aspect: cellular component
Evidence codes: IEA electronic annotation

Genes annotated directly (3):
- CTRG_02351 (uncharacterized protein): located in, IEA
- CTRG_05324 (protoheme IX farnesyltransferase): located in, IEA
- SLP2 (Slp2p): located in, IEA

Further genes annotated to more specific terms (23):
TOM40, MCI4, CTRG_03550, MDM34, CTRG_05812, TOM7, POR1, MIM1, TIM44, CTRG_04402, SCO1, SAM37, CTRG_03104, TOM20, TIM17, COX6, YDJ1, PET9, CTRG_04330, TOM22, TIM23, CTRG_04392, COX13
